Organism: Rattus norvegicus
Source: Gene Ontology annotations
Aspect: biological process
Evidence codes: IBA biological aspect of ancestor; IEA electronic annotation; ISO sequence orthology; ISS sequence or structural similarity

Genes annotated directly (3):
- Ubr4 (ubiquitin protein ligase E3 component n-recognin 4): involved in, ISS; IBA; ISO
- Ubr5 (ubiquitin protein ligase E3 component n-recognin 5): involved in, ISO
- Vcp (valosin-containing protein): involved in, IEA; ISO

Further genes annotated to more specific terms (1):
- Rnf126 (ring finger protein 126)

GO term: cytoplasm protein quality control
The chemical reactions and pathways resulting in the breakdown of misfolded proteins in the cytoplasm, which are either targeted to cytoplasmic proteasomes for degradation or protected by chaperones to shield thermosensitive proteins from degradation until conditions allow disaggregation and refolding.
Identifier: GO:0140455
Parent terms: is a protein quality control for misfolded or incompletely synthesized proteins
Child terms with annotated genes: cytoplasm protein quality control by the ubiquitin-proteasome system (3)
